Set: oligodendrocyte progenitor proliferation (GO:0070444)
Species: Danio rerio
Database: FishEnrichr library GO Biological Process GeneRIF
Set type: genes linked to the term through PubMed papers that mention both

Genes (11):
- gna12a (G protein subunit alpha 12a)
- adgrg1 (adhesion G protein-coupled receptor G1)
- fbxw7 (F-box and WD repeat domain containing 7)
- gle1 (GLE1 RNA export mediator)
- ihhb (Indian hedgehog signaling molecule b)
- nf1a (neurofibromin 1a)
- sox10 (SRY-box transcription factor 10)
- pes1 (pescadillo ribosomal biogenesis factor 1)
- nf1b (neurofibromin 1b)
- gna13a (G protein subunit alpha 13a)
- fzd8a (frizzled class receptor 8a)
